iloprost
Mus musculus, DrugCentral

Targets (5):
- Ptger1 (prostaglandin E receptor 1 (subtype EP1)): agonist; pKi 7.7; gpcr
- Ptger2 (prostaglandin E receptor 2 (subtype EP2)): agonist; pKi 5.8; gpcr
- Ptger3 (prostaglandin E receptor 3 (subtype EP3)): agonist; pKi 7.66; gpcr
- Ptger4 (prostaglandin E receptor 4 (subtype EP4)): agonist; pKi 5.6; gpcr
- Ptgir (prostaglandin I receptor (IP)): agonist; pKi 8; gpcr
